decreased cilium motility in multiciliated epidermal cell
Xenopus laevis, Xenbase phenotype annotations

decreased cilium movement in multiciliated epidermal cell.

Identifier: XPO:0141992

Genes whose perturbation gives this phenotype (2):
- gas2l2.S (growth arrest specific 2 like 2 S homeolog): morpholino injection PMID:30665704
- gas2l2.L (growth arrest specific 2 like 2 L homeolog): morpholino injection PMID:30665704
